Organism: Bos taurus
Source: Gene Ontology annotations
Aspect: molecular function
Evidence codes: IEA electronic annotation

Genes annotated directly (1):
- PRDX5 (peroxiredoxin 5): enables, IEA

Further genes annotated to more specific terms (7):
BDP1 BRF1 BRF2 GTF3C2 MTOR SNAPC3 SNAPC4

GO term: RNA polymerase III transcription regulatory region sequence-specific DNA binding
Binding to a DNA region that controls the transcription of a gene by RNA polymerase III. Binding may occur as a sequence specific interaction or as an interaction observed only once a factor has been recruited to the DNA by other factors.
Identifier: GO:0001016
Parent terms: is a transcription cis-regulatory region binding
Child terms with annotated genes: RNA polymerase III cis-regulatory region sequence-specific DNA binding (7)
